Organism: Canis lupus familiaris
Source: Gene Ontology annotations
Aspect: cellular component
Evidence codes: IBA biological aspect of ancestor; IEA electronic annotation

Genes annotated directly (1):
- SURF4 (surfeit 4): is active in, IEA

Genes annotated directly: is active in, IBA | located in, IEA (10):
LMAN1L, TEX261, LMAN1, ERGIC1, YIF1A, SEC23IP, ERGIC2, YIF1B, LMAN2L, DDHD2

Genes annotated directly: located in, IEA (5):
ECPAS, ERGIC3, YIPF5, A0A8I3MLP2, LMAN2

Genes annotated directly: is active in, IBA (8):
CNIH4 LOC474642 TMED10 TMED11 TMED3 TMED6 TMED7 TMED9

Further genes annotated to more specific terms (28):
SREBF2 PEF1 VTI1A SEC23A SREBF1 SEC24D GOSR2 SEC13 SEC16A SCAP A0A8I3MI36 SLC30A5 SEC24B SAR1A SEC16B SEC31A USO1 PDCD6 SEC24A A0A8I3RU45 SEC24C SAR1B VMA21 SEC23B LOC119866770
STX17 VTI1B SEC31B

GO term: COPII-coated ER to Golgi transport vesicle
A vesicle with a coat formed of the COPII coat complex proteins. The COPII coat complex is formed by the Sec23p/Sec24p and the Sec13p/Sec31p heterodimers. COPII-associated vesicles transport proteins from the rough endoplasmic reticulum to the Golgi apparatus (anterograde transport).
Identifier: GO:0030134
Synonyms: COPII-associated ER to Golgi transport vesicle; COPII-associated vesicle; COPII-coated vesicle
Parent terms: is a coated vesicle
Child terms with annotated genes: ER to Golgi transport vesicle membrane (30)
